# retinitis pigmentosa 11

Organism: Homo sapiens
Source: Rat Genome Database disease ontology annotations
Evidence codes: EXP inferred from experiment; IAGP association of genotype and phenotype; ISS sequence or structural similarity

A retinitis pigmentosa that has material basis in mutation in the PRPF31 gene on chromosome 19q13.

Genes annotated directly (1):
- PRPF31 (pre-mRNA processing factor 31): EXP from CTD; IAGP from ClinVar; IAGP from OMIM; 10 more

Identifier: DOID:0110408
Synonyms: PRPF31-related condition; PRPF31-RELATED DISORDERS; RP11
Parent terms: is a autosomal dominant disease; is a retinitis pigmentosa
